# organism response to gravitational force abnormal

Organism: Caenorhabditis elegans
Source: WormBase phenotype annotations

Animals exhibit variations in their response to changes in gravitational force, compared to control animals.

Genes whose perturbation gives this phenotype (4):
- mec-9 (Kunitz/Bovine pancreatic trypsin inhibitor domain protein): (allele) WBPaper00030928
- mec-6 (Mechanosensory abnormality protein 6): (allele) WBPaper00030928
- mec-7 (Tubulin beta-1 chain): (allele) WBPaper00030928
- mec-10 (Degenerin mec-10): (allele) WBPaper00030928

Identifier: WBPhenotype:0002592
Parent terms: is a organism stress response variant
